microRNA: rno-miR-1956-5p
Species: Rattus norvegicus
Database: miRDB v6.0
Method: targets predicted by MirTarget, scored from 50 to 100; a score above 80 is most likely real

Predicted targets, score 80 to 90 (27):
- Adra2c (adrenoceptor alpha 2C)
- Agap1 (ArfGAP with GTPase domain, ankyrin repeat and PH domain 1)
- Ap3d1 (adaptor related protein complex 3 subunit delta 1)
- Atosa (atos homolog A)
- Atp6ap1 (ATPase H+ transporting accessory protein 1)
- Cab39 (calcium binding protein 39)
- Cabyr (calcium binding tyrosine phosphorylation regulated)
- Clptm1 (CLPTM1 regulator of GABA type A receptor forward trafficking)
- Ctsg (cathepsin G)
- Cyth3 (cytohesin 3)
- Dhrs7b (dehydrogenase/reductase 7B)
- Eya3 (EYA transcriptional coactivator and phosphatase 3)
- Fat1 (FAT atypical cadherin 1)
- Fuom (fucose mutarotase)
- Guca2a (guanylate cyclase activator 2A)
- Opalin (oligodendrocytic myelin paranodal and inner loop protein)
- Pacsin3 (protein kinase C and casein kinase substrate in neurons 3)
- Phc2 (polyhomeotic homolog 2)
- Plagl2 (PLAG1 like zinc finger 2)
- Prps1 (phosphoribosyl pyrophosphate synthetase 1)
- Puf60 (poly-U binding splicing factor 60)
- Rhod (ras homolog family member D)
- Slc33a1 (solute carrier family 33 member 1)
- Sumo1 (small ubiquitin-like modifier 1)
- Ube2v2 (ubiquitin conjugating enzyme E2 V2)
- Vom2r31 (vomeronasal 2 receptor, 31)
- Vom2r75 (vomeronasal 2 receptor, 75)

Predicted targets, score 90 to 100 (15):
2610318N02Rikl, Ambra1, Camta1, Cd27, Cldn9, Ctbp2, Derl1, Dus1l, Elac2, Erp29, Hnrnph3, Myo9b, Ovol1, Ptpn9, Rfx2

Transcript models since retired from RefSeq, score 80 or more (1):
NM_001024893
